# GOBP_CELL_JUNCTION_ASSEMBLY

Organism: Homo sapiens
Source: MSigDB 2026.2.Hs, GO biological process

cell junction assembly

Members (486):
ABI2, ABI3, ABL1, ACE, ACE2, ACHE, ACTB, ACTG1, ACTN1, ACTN2, ACTN3, ACVRL1, ADAM22, ADAM23, ADD2, ADGRF1, ADGRL2, ADGRL3, ADNP, AFDN, AGRN, AGT, AKAP5, AMOT, ANK2,
ANKRD28, APC, APLNR, APOD, APP, ARF6, ARHGAP32, ARHGAP33, ARHGAP4, ARHGAP6, ARHGEF15, ARHGEF7, ARHGEF9, ARL2, ARMCX5-GPRASP2, ASIC1, ASIC2, BCR, BDNF, BSN, C1QL2, C1QL3, CADM1, CAMSAP3, CAPN2,
CAPZA1, CARMIL3, CASKIN1, CAV1, CBLN1, CBLN4, CCDC141, CD9, CDC42, CDH1, CDH10, CDH11, CDH12, CDH13, CDH15, CDH17, CDH18, CDH19, CDH2, CDH20, CDH22, CDH24, CDH26, CDH3, CDH4,
CDH5, CDH6, CDH7, CDH8, CDH9, CDHR3, CDK5, CDKL5, CFL1, CHD4, CHRNB2, CLASP1, CLASP2, CLDN1, CLDN11, CLDN18, CLDN19, CLDN3, CLDN5, CLDN6, CLDN9, CLSTN1, CLSTN2, CLSTN3, CNTN5,
CNTNAP1, CNTNAP2, COL16A1, COL17A1, CORO1C, CORO2B, CPEB3, CRB3, CRIPT, CRK, CRKL, CRMP1, CRTAC1, CSMD2, CTNNA1, CTNNB1, CTTN, CUL5, CUX2, CYFIP2, DAG1, DAPK3, DBNL, DKK1, DLC1,
DLG1, DLG4, DLG5, DMTN, DNER, DNM3, DOCK1, DOCK10, DOCK4, DRD1, DRD2, DSCAM, DSG1, DSG2, DSG3, DST, DUSP22, DUSP3, DVL1, ECT2, EEF2K, EFHC2, EFNA5, EFNB2, EGFLAM,
EIF4G1, EPB41L3, EPHA2, EPHA3, EPHA7, EPHB1, EPHB2, EPHB3, ERBB4, ESAM, F11R, FAM107A, FARP1, FBF1, FBXO45, FER, FERMT2, FGF13, FLCN, FLOT1, FLRT3, FN1, FRMPD2, FSCN1, FZD1,
FZD5, GABRA1, GABRA2, GABRA3, GABRA4, GABRA5, GABRA6, GABRB2, GABRB3, GABRE, GABRG1, GABRG2, GABRG3, GAP43, GDF2, GHRL, GJA1, GJA4, GJA5, GJB1, GJB2, GJB6, GJC1, GJD3, GNA13,
GPC4, GPHN, GPM6A, GPM6B, GPRASP3, GREM1, GRHL2, GRIA1, GRID2, HAPLN4, HIPK1, HRG, HTR4, ICAM5, IGLON5, IGSF11, IKBKB, IL17A, IL1B, IL1RAP, IL1RAPL1, IL1RAPL2, ILDR1, IQSEC1, IQSEC2,
IRX3, ITGA2, ITGA6, ITGB1BP1, ITGB4, JAM3, JUP, KDR, KIRREL3, LAMA3, LAMC1, LATS1, LDB1, LGI1, LGI2, LHFPL4, LIM2, LIMCH1, LIN7A, LIN7B, LIN7C, LRFN1, LRFN3, LRFN4, LRFN5,
LRP4, LRRC4, LRRC4B, LRRC4C, LRRTM2, LRRTM3, LSAMP, LSR, LZTS1, MACF1, MAP1B, MAP4K4, MAPT, MARK1, MARVELD2, MARVELD3, MDGA1, MEF2C, MICALL2, MIR105-1, MIR142, MIR431, MMP14, MPDZ, MPP7,
MUSK, MYCBP2, MYO1C, MYO9A, MYOC, NAE1, NCKIPSD, NECTIN1, NECTIN3, NEDD8, NEGR1, NEURL1, NLGN1, NLGN2, NLGN3, NLGN4X, NLGN4Y, NPAS4, NPHP1, NPHP4, NPHS1, NPTX1, NR1H4, NRCAM, NRP1,
NRXN1, NRXN2, NRXN3, NTM, NTN1, NTNG2, NUMBL, OCEL1, OCLN, OGT, OPCML, OPHN1, OSBPL3, OXT, PAK2, PARD3, PARD6B, PATJ, PCDH17, PCDHB10, PCDHB11, PCDHB13, PCDHB14, PCDHB16, PCDHB2,
PCDHB3, PCDHB4, PCDHB5, PCDHB6, PCDHB9, PCLO, PDCD6IP, PDLIM5, PDZD11, PEAK1, PECAM1, PHLDB2, PIP5K1A, PIP5K1C, PKN2, PKP1, PKP2, PKP3, PKP4, PLEC, PLXNA1, PLXNA2, PLXNA3, PLXNA4, PLXNB1,
PLXNB2, PLXNB3, PLXNC1, PLXND1, POF1B, POU4F1, PPM1F, PPP1R9B, PRICKLE1, PRICKLE2, PRKACA, PRKCA, PRKCH, PTEN, PTK2, PTK2B, PTPN1, PTPN13, PTPRA, PTPRD, PTPRJ, PTPRK, PTPRO, PTPRS, PUM2,
RAB13, RAB17, RAB29, RAB40C, RAC1, RAC3, RAMP2, RAP1A, RAP1B, RAP2A, RAPGEF1, RAPGEF2, RCC2, RELN, RHOA, RHOC, RHOD, RHOG, RNF7, ROBO2, ROCK1, ROCK2, RTN4, RTN4R, RYK,
S100A10, S1PR2, SDC2, SDC4, SDK1, SDK2, SEMA4A, SEMA4C, SEMA4D, SENP1, SETD5, SFRP1, SH3BP1, SHANK2, SHANK3, SIGMAR1, SKP1, SLC12A5, SLC39A9, SLC9A1, SLIT1, SLITRK1, SLITRK2, SLITRK3, SLITRK4,
SLITRK5, SLITRK6, SLK, SMAD3, SMAD7, SNAI1, SNAI2, SNCA, SORBS1, SPOCK2, SPTBN2, SRC, SRGAP1, SRGAP2, SRGAP2B, SRGAP2C, SRGAP3, SRPX2, ST8SIA2, STAU2, STRN, SYNDIG1, TAOK2, TBCD, TBX5,
TEK, TESK2, THBS1, THBS2, THSD1, THY1, TJP1, TLN1, TLN2, TLR2, TNF, TRIM47, TRIP6, TRPV4, TSC1, TSPAN11, UBE2M, UBE3B, UGT8, VAPA, VCL, VEGFA, VMP1, VPS35, VSIG10,
VSTM5, WDR1, WHAMM, WNT3A, WNT4, WNT5A, WNT7A, ZDHHC12, ZDHHC2, ZDHHC8, ZNF703

Exact source: GO:0034329
